Organism: Homo sapiens
Source: Enrichr library DisGeNET
Set type: genes associated with a disease
Resource: https://www.disgenet.org

Genes (11):
ERBB4, TP53, TP53INP1, TNC, PIK3CB, EGFR, APEX1, PIK3CD, PIK3CA, PIK3CG, NF2

Gene set: Childhood Ependymoma
